inositol catabolic process
Xenopus laevis, Gene Ontology annotations

The chemical reactions and pathways resulting in the breakdown of inositol, 1,2,3,4,5,6-cyclohexanehexol, a growth factor for animals and microorganisms.

Identifier: GO:0019310
Synonyms: inositol breakdown; inositol catabolism; inositol degradation; vitamin Bh catabolic process; vitamin Bh catabolism
Parent terms: is a inositol metabolic process; is a polyol catabolic process
Aspect: biological process
Evidence codes: IEA electronic annotation

Genes annotated directly (2):
- miox.L (myo-inositol oxygenase L homeolog): acts upstream of or within, IEA
- miox.S (myo-inositol oxygenase S homeolog): acts upstream of or within, IEA
